magnesium ion transport
Candida parapsilosis CDC317, Gene Ontology annotations

The directed movement of magnesium (Mg) ions into, out of or within a cell, or between cells, by means of some agent such as a transporter or pore.

Identifier: GO:0015693
Parent terms: is a metal ion transport
Child terms with annotated genes: magnesium ion transmembrane transport (3)
Aspect: biological process
Evidence codes: IEA electronic annotation

Genes annotated directly (2):
- CPAR2_209670 (uncharacterized protein): acts upstream of or within, IEA
- CPAR2_407780 (uncharacterized protein): acts upstream of or within, IEA

Further genes annotated to more specific terms (3):
ALR1, CPAR2_101870, MNR2
